Relations of Homo sapiens AMELY in curated interaction databases, through Pathway Commons

AMELY interacts with HIBADH (IntAct/BioGRID) [PMID 32296183].